Top 772 negative hits from genome-wide CRISPR screen for SARS-CoV-2 for 37 deg C from Schneider et al.
Homo sapiens, Enrichr library COVID-19 Related Gene Sets 2021

Set type: gene sets from coronavirus studies: infection signatures, host interactors and screen hits
Resource: https://maayanlab.cloud/covid19/

Genes (730):
PPP1R35, STK32B, SPAG5, HHEX, COX20, SMPD4, CDC25A, VCP, DHX35, MRPL14, SLC3A2, ARPC1B, NUDT6, NAA25, GPI, TFAM, RER1, NTS, HJURP, HNRNPCL4, NDUFB3, ISY1-RAB43, KLHDC3, MBNL1, MRPS11,
KEAP1, BTBD7, CDC42SE1, C1QBP, IST1, COQ2, CEP192, MRPL34, MRPS17, DAZAP2, HOXD12, STAT5A, PATL1, PSMC2, PET117, RNF115, TRIM43, TMEM138, NXF1, STARD3, ATG3, PPM1D, UQCC3, KANSL1, CSTB,
MRPS24, MRPL53, TMEM116, PPIAL4G, AHCYL1, RPUSD3, YBEY, ZNF112, COX17, THRB, ATG5, COPG1, OBP2A, PRP4K, CERS6, NOP2, GOLGA6L1, MPHOSPH10, RPL24, NDUFA2, MED25, TMPRSS11E, EIF3B, CMTM6, LSM12,
CTR9, METTL17, GSS, SNRPD2, PPIAL4E, TIMELESS, PFKM, NELFCD, ZNF623, NDUFA10, KDM2A, GDF5, NUP43, HK2, KRT85, UQCRC2, PSMG1, WBP2, KLHL41, CS, MRPS18B, MCRS1, MRPL48, MECR, HMGA1,
SKP2, SKIC3, UQCRB, OSBP, GTPBP6, PTPRZ1, RPTOR, SURF1, WDR70, SLX1B, SPDYE2B, PGA3, CCDC43, RPS6KB2, RAN, EXOSC5, DDX28, GATB, OIP5, CENPK, DIMT1, SUPT4H1, ZNHIT2, BRI3, WAC,
XRN1, QPCTL, RRAGA, USP36, UBE2G1, DPH2, NAT10, SKIC2, NDUFS1, SLC5A5, RXRA, RPL37, NDUFB10, HOXD13, PRAMEF15, MMP28, TTK, ECT2, CDK5R1, TSG101, OSBPL11, MRPL43, TXNL4B, BAMBI, RPLP0,
CRLF3, BPTF, SOX4, NDUFB11, RALB, BRD10, POU2F1, POLA2, FAU, FADD, VPS36, CARNS1, HSPA14, PTCD3, MEAF6, CDCA8, DCDC1, RNPS1, ANKRD49, PCBP1, STAT6, RRP15, PLK4, CCT6A, NDUFA9,
LRPPRC, RPL14, ACTRT1, NDUFA8, SARS2, MTRF1, TOP2A, ADGRL3, POLR2F, KIAA1143, COX7B, UBE3B, ACTR10, MRPL46, SPAG9, FASTKD5, CPSF6, AAMP, GFER, USP17L30, PRPF38B, PDE2A, ZBTB2, DEPDC1B, SAXO4,
CUL3, ABI3BP, PRKRIP1, TCIRG1, NR6A1, COX14, EIF2B2, VPS13D, TUBGCP5, PCID2, NDUFB4, NKIRAS2, SRRM3, SLC31A1, NDUFA6, PDCD6IP, WDR5, COA3, ABT1, MRPL11, KRTAP4-7, NDUFC2-KCTD14, STARD3NL, MRPL4, MRPL30,
SLC25A10, CHMP4B, LACRT, NDUFS7, BRCA1, MTO1, ATG7, TUBA1B, SHANK2, RCC1, VMA12, OR10AD1, AKNA, UNC93B1, TRAIP, CHAC1, MRPL49, PABPC1, CHP1, GOLGA8O, CDK2, SEC13, THOC2, MYH1, COPS3,
HNRNPH1, ABHD15, STK40, LRP1, NDUFA1, SLC39A7, NDUFB8, DYNLL2, UROS, CCDC87, ISYNA1, NDUFS3, NFYB, PYURF, ZFPM1, NCF1, FZD9, RWDD4, ATP6V1B2, OPA1, CDC27, GPN2, HSPE1, RARG, ATR,
CREB1, BRIX1, NDUFS2, GLRX5, PCGF2, INTS5, OR5AS1, DKK4, NAE1, SEC63, AURKAIP1, HSD17B3, ABHD11, PAFAH1B1, RPL39, BTBD9, SLC6A4, FKBP6, NRDE2, STAB2, TPT1, CAND1, HIGD2A, DRAM1, PAM16,
PEX12, UBL5, COA4, PRICKLE1, TMEM70, PHF6, HSPA9, CCS, SLC22A9, HIP1R, IRF2BP1, GATA2, TUBG1, EEF1A1, ZC3H12A, ATP6AP1, HNRNPM, CHMP5, NUBP1, NUDT4, WDR3, SBNO1, DDX46, PRMT1, BBOX1,
MOSPD2, FXN, MRPS26, MRPL44, SLC25A46, MST1, POLR2D, CIZ1, DHX38, XAB2, ZRSR2, FECH, AURKB, WDR1, AP1S1, INCENP, TJAP1, FTH1, TAF1, POLR3C, TM9SF4, RFC1, DDX39B, MRPL3, SDE2,
PTGES2, SUPT6H, PPP1R37, TNPO3, COPRS, TAF4, PPA1, MRPS33, MRPS34, EHMT1, NUTF2, STAC3, NCOA2, UBE2Z, FOXA1, MRPL17, MYBBP1A, HCFC1, GNL3L, MCM3AP, RBM33, NCKAP1L, CLSPN, COX11, TUBA1C,
SPTBN2, ERMN, GPR152, NME6, ZDHHC24, ATPAF2, ALYREF, ZNG1E, COMP, CHMP1B, MEN1, ENO1, HAUS3, SOX9, MRPS30, TBCD, MRPL1, CCDC59, HTR1D, PARL, BEST3, MRPS35, SSRP1, LARS2, CDC45,
DYNC1H1, ZBTB40, YME1L1, MCM7, LYRM7, POLA1, GRSF1, SUGP1, GLT8D1, U2SURP, CDC6, KAT2A, FOXA2, TXN, ZC3H15, MRPS2, RTN4RL2, TNP1, QTMAN, UNG, HDAC11, MRPS21, CISD3, NUP107, VPS37C,
NUTM2B, EIF2B3, MAD1L1, KMT2B, ADIPOR2, DTD2, STAT2, AP3B1, SPDYE6, TGIF1, ATRX, METTL1, GFM1, VTA1, CHCHD1, GPS1, POLR2H, NDUFB5, HOXB9, MRPS27, NUP62, AQP5, PTCD1, BAHCC1, DPAGT1,
PELI3, AOX1, VPS28, ANKRD13D, MOG, RMND5A, IRF9, PDCD2, ZEB1, POLR2J, ATOX1, PSAP, HARS2, NAA15, CTTN, POLD2, NUP210, LRRC71, NIPBL, NDUFS6, GPATCH1, SECISBP2, POLH, PSMC1, MIB1,
CHMP3, TCF25, COQ7, TBX10, IMMT, NDUFAF6, TTI2, FAM91A1, ITGA6, AFG2A, ARCN1, COMMD10, CENPC, MRPS31, BAAT, PROB1, ESRP2, LETM1, SNF8, WDR11, RPAP3, PRIM2, UQCC1, TUBGCP2, USP44,
MRPL15, COX6A1, TEFM, TUBGCP3, COQ9, PSTK, PRELID1, YEATS2, DYNLL1, BCDIN3D, EXOSC4, NUDC, PLSCR1, KLHL13, FARS2, MRPL51, RBM19, ARPC3, MBLAC1, THAP11, MCM3, HAUS4, SLC13A2, GPRIN1, LUC7L3,
PMPCB, WDR7, VPS13C, ATL3, HYPK, RBM39, MATR3, THAP1, ACACA, MRPL18, THOC3, PDE12, TRAPPC4, SP3, IKZF4, LRRC57, DCTN2, PRPF19, RBM42, NR1H4, RTN4IP1, SRSF6, AGAP5, SDHC, MBD6,
EIF3A, ITGA2B, SETD1A, U2AF1, SRSF3, BRD9, POP4, HCST, RABGGTA, VDAC1, TUBA3D, UBAP1, TBC1D3C, RRAGC, PTPN23, EHMT2, CYC1, ACLY, FASTKD2, PRIM1, TIMM13, TSPAN31, EIF2S1, PDE11A, PPP1R10,
RUVBL1, GTF2H1, ZNHIT3, NPLOC4, UBE2D3, ATXN7L3, NDUFS5, COX16, PPM1E, MRPL41, MYO19, VMA21, WDR83, SNRNP25, VPS25, LCN6, MRPS18A, AATF, NDUFB6, COQ10B, MRPL12, TACO1, GRAMD1A, NUP85, AGAP2,
COA5, GINS4, GSTP1, ANAPC5, NDUFB7, OSBPL10, BMS1, SLC25A25, COA6, INTS7, WEE1, NFYA, CHCHD4, KANSL2, AFG3L2, NRF1, IQCH, TRIB1, RBMX, AP3D1, SS18L2, FAM171A2, SART3, TMUB2, MCM4,
TBKBP1, EXOSC8, GADD45GIP1, AP2S1, MRPS12, ABTB1, EMC7, AQR, PSMC4, CDK7, CYCS, LRRC37A, COCH, NNT, PPTC7, DHX37, RPL23A, NDUFAF4, TOMM40, SNRNP200, SLC17A8, TRRAP, EPC2, GTF2E2, SENP6,
RNF121, RNF41, PDCD11, UBE2N, ZNF99, SDHAF2, ZMYM3, ADAMTS20, POLR3H, PDE6G, MRPL47, IMP3, SUCLG1, VPS41, RNF113A, YEATS4, GTPBP8, AP1G1, ARID3B, MRPL33, SPAG4, OXA1L, OGDH, ZC3H18, CNOT1,
P4HB, SMAGP, CHAF1A, CLCN7, RPL41, SLFN5, UTP18, NUP88, MRPS25, CCDC22, PLEKHM1, SPTLC1, ESPL1, MRPS18C, ATP6V1E1, CCNT1, PTRH1, THOC1, TTC24, GOLGA2, SF1, GLS2, COPS4, MARS2, CNTROB,
WDR75, MRPL40, CHD8, ARL6IP6, PISD, SPMIP10, WDR45B, IPO9, GOLGA8H, DUSP13B, HAUS7, MBLAC2, COX18, UQCC2, NOA1, RHBDD2, PHIP, CFDP1, LAMTOR2, CERS5, MUC17, CRHBP, PRMT5, ANKRD20A1, SNRPC,
RBBP5, MAN2B1, RAB21, MRRF, YWHAZ
